GO term: receptor clustering
Species: Rattus norvegicus
Database: Gene Ontology annotations
Description: The receptor metabolic process that results in grouping of a set of receptors at a cellular location, often to amplify the sensitivity of a signaling response.
Identifier: GO:0043113
Parent terms: is a protein localization to membrane
Child terms with annotated genes: skeletal muscle acetylcholine-gated channel clustering (9); neurotransmitter-gated ion channel clustering (18); neurexin clustering involved in presynaptic membrane assembly (1); neuroligin clustering involved in postsynaptic membrane assembly (4)
Aspect: biological process
Evidence codes: IBA biological aspect of ancestor; IDA direct assay; IEA electronic annotation; IMP mutant phenotype; ISO sequence orthology; ISS sequence or structural similarity

Genes annotated directly (11):
- Magi2 (membrane associated guanylate kinase, WW and PDZ domain containing 2): involved in, IDA PMID:10644767; IBA; IEA
- Grik5 (glutamate ionotropic receptor kainate type subunit 5): involved in, IDA PMID:9808460
- Grin2b (glutamate ionotropic receptor NMDA type subunit 2B): involved in, IDA PMID:20008487
- Grik2 (glutamate ionotropic receptor kainate type subunit 2): involved in, IDA PMID:9808460
- Musk (muscle associated receptor tyrosine kinase): acts upstream of or within, ISO | involved in, IMP PMID:16818610; IEA
- Agrn (agrin): acts upstream of or within, IDA PMID:15155732; ISO | involved in, ISS; IBA; IEA; ISO
- Arhgef9 (Cdc42 guanine nucleotide exchange factor 9): involved in, IDA PMID:10607391
- Dlg2 (discs large MAGUK scaffold protein 2): involved in, IMP PMID:8755482; IBA
- Ptn (pleiotrophin): involved in, ISS; ISO
- Pick1 (protein interacting with PRKCA 1): involved in, IMP PMID:10027300; ISS; IBA; IEA; 1 more
- Thy1 (Thy-1 cell surface antigen): involved in, IDA PMID:22479590

Genes annotated directly: involved in, IEA; ISO (5):
- Itgb7 (integrin subunit beta 7)
- Flna (filamin A)
- Itgal (integrin subunit alpha L)
- Itgb2 (integrin subunit beta 2)
- Itga4 (integrin subunit alpha 4)

Genes annotated directly: acts upstream of or within, ISO (11):
Cdk5, Lrp4, Pak1, Ift122, Cacna1a, Ssna1, Syngap1, Dvl1, Dok7, Wdr19, Nme7

Genes annotated directly: involved in, ISO (6):
- Cd53 (Cd53 molecule)
- Pigr (polymeric immunoglobulin receptor)
- Lgals5 (galectin 5)
- Itgb1bp1 (integrin subunit beta 1 binding protein 1)
- Akap5 (A-kinase anchoring protein 5)
- Madcam1 (mucosal vascular addressin cell adhesion molecule 1)

Genes annotated directly: involved in, IBA (5):
Dlg1, Dlg3, Erbin, Lrrc1, Lrrc7

Further genes annotated to more specific terms (24):
- Apoe (apolipoprotein E)
- Cdh2 (cadherin 2)
- Chrdl1 (chordin-like 1)
- Colq (collagen like tail subunit of asymmetric acetylcholinesterase)
- Dlg4 (discs large MAGUK scaffold protein 4)
- Dnaja3 (DnaJ heat shock protein family (Hsp40) member A3)
- Etv5 (ETS variant transcription factor 5)
- Glra3 (glycine receptor, alpha 3)
- Glrb (glycine receptor, beta)
- Gphn (gephyrin)
- Gria2 (glutamate ionotropic receptor AMPA type subunit 2)
- Htr1a (5-hydroxytryptamine receptor 1A)
- Lhfpl4 (LHFPL tetraspan subfamily member 4)
- Lrrtm4 (leucine rich repeat transmembrane neuronal 4)
- Nlgn1 (neuroligin 1)
- Nlgn2 (neuroligin 2)
- Nrxn1 (neurexin 1)
- Nrxn2 (neurexin 2)
- Rapsn (receptor-associated protein of the synapse)
- Reln (reelin)
- Rer1 (retention in endoplasmic reticulum sorting receptor 1)
- Shank3 (SH3 and multiple ankyrin repeat domains 3)
- Shisa7 (shisa family member 7)
- Slitrk3 (SLIT and NTRK-like family, member 3)
